GO term: positive regulation of hypoxia-inducible factor-1alpha signaling pathway
Species: Xenopus laevis
Database: Gene Ontology annotations
Description: Any process that activates or increases the frequency, rate or extent of hypoxia-inducible factor-1alpha signaling pathway.
Identifier: GO:1902073
Synonyms: activation of HIF1alpha pathway; activation of hypoxia-inducible factor-1alpha signalling pathway; positive regulation of HIF1alpha pathway; positive regulation of hypoxia-inducible factor-1alpha signalling pathway; up regulation of HIF1alpha pathway; up regulation of hypoxia-inducible factor-1alpha signaling pathway
Parent terms: is a regulation of hypoxia-inducible factor-1alpha signaling pathway; is a positive regulation of intracellular signal transduction
Regulates: positively regulates hypoxia-inducible factor-1alpha signaling pathway
Aspect: biological process
Evidence codes: IEA electronic annotation

Genes annotated directly (1):
- rwdd3.L (RWD domain containing 3 L homeolog): acts upstream of or within, IEA
